MZB1 (Homo sapiens): relations recorded in MSigDB transcription factor motif sets

MZB1 has its expression controlled by CDX2; TCF3; ZHX2.